GO term: heme metabolic process
Species: Pseudomonas aeruginosa PAO1
Database: Gene Ontology annotations
Description: The chemical reactions and pathways involving heme, any compound of iron complexed in a porphyrin (tetrapyrrole) ring.
Identifier: GO:0042168
Synonyms: haem metabolic process; haem metabolism; heme metabolism
Parent terms: is a porphyrin-containing compound metabolic process; is a pigment metabolic process
Child terms with annotated genes: heme biosynthetic process (18); heme oxidation (2); heme catabolic process (2)
Aspect: biological process
Evidence codes: IEA electronic annotation

Genes annotated directly (1):
- PA5257 (hypothetical protein): involved in, IEA

Further genes annotated to more specific terms (22):
- hemF (coproporphyrinogen III oxidase)
- bphO (heme oxygenase BphO)
- cobA (uroporphyrin-III C-methyltransferase)
- fpr (ferredoxin-NADP reductase)
- cyoE2
- hemH (ferrochelatase)
- hemN (oxygen-independent coproporphyrinogen-III oxidase)
- PA0512 (heme d1 biosynthesis protein NirH)
- hemE (uroporphyrinogen decarboxylase)
- PA0112 (hypothetical protein)
- nirD (assimilatory nitrite reductase small subunit)
- nirN (cytochrome C)
- PA4615 (oxidoreductase)
- cysG (siroheme synthase)
- PA0113 (protoheme IX farnesyltransferase)
- pigA
- hemB (delta-aminolevulinic acid dehydratase)
- nirJ (heme d1 biosynthesis protein NirJ)
- PA0510 (uroporphyrin-III C-methyltransferase)
- PA0513 (heme d1 biosynthesis protein NirG)
- hemC (porphobilinogen deaminase)
- nirL (heme d1 biosynthesis protein NirL)
